ZNF511 (zinc finger protein 511)
Homo sapiens, ChEA3 tissue library, urinary

Content: genes co-expressed with the factor in samples of this tissue

Co-expressed genes (300):
POLR2F, SNRPC, MRPL11, SNRNP25, RPL26L1, LSM7, POP7, RPL35, PINX1, NHP2, NOSIP, GADD45GIP1, SNRPD3, NUDC, LSM4, MRPS26, RPS15, CCDC167, NDUFA11, EIF3G, FAU, NTMT1, MRPL21, RPL27, PSMB5,
R3HCC1, BEX3, DPCD, TOMM6, DCTPP1, ELP5, CHCHD1, SIVA1, HIRIP3, ABT1, DNAJC8, MRPL14, MRPL28, MRPS34, SNRPD2, GTF2F1, BCL2L12, PAGR1, TBCB, POLR2J, MIF, RPP21, TIMM17B, NDUFB10, SF3B5,
SAC3D1, PSMA4, AURKAIP1, RNASEH2C, MAD2L2, EMC6, NTHL1, MRPL16, UQCC4, NGDN, MRPL43, PQBP1, TMEM11, COPRS, TXNL4A, PSMB1, ANAPC11, PUF60, EMC8, CLPP, SURF2, POLR2E, WDR18, SELENOH, C1orf35,
MLST8, RPL18, NME1, RPS2, LSM2, NELFE, NABP2, FBL, POLD2, EXOSC4, MRPL9, XTBD1, HSD17B10, PPM1G, NDUFB8, PDXP, NDUFB11, SNRPB, C19orf53, MRPS18A, MRPL12, COPS3, PPIH, MRTO4, CUTA,
CDC34, AHSA1, RNASEH2A, NXT1, STRA13, CDK4, TIMM13, NT5C3B, ALKBH2, SGTA, ILF2, MRPS7, BCCIP, RNF113A, UBL7, LAGE3, EIF4A3, NDUFS6, DRG1, SNRPF, DDX49, PPP4C, PIH1D1, PRELID1, TOMM22,
PEMT, BYSL, STOML2, RPL19, TMEM160, RPL8, PIN4, PSMB4, RFC2, NAXE, RPS19BP1, BNIP1, FKBP3, DNTTIP1, NT5C, SMARCB1, CHCHD2, METTL26, TAF11, SNAPIN, NAA38, MRPL45, MZT2B, FAM241B, PARK7,
PSMA7, POLR2I, PAFAH1B3, ADPRS, RPS5, RBMX2, PDRG1, PSMC1, NDUFS5, BABAM1, TTC1, MRM3, PSMB6, MRPL10, TIMM8B, PSMB3, LSM10, PRDX4, NDUFA8, ABCF1, UBXN1, BANF1, MRM2, TEDC2, MTFP1,
APRT, TIMM22, REXO4, PEF1, SSNA1, HDHD5, TSEN34, FKBPL, NAA10, UBE2S, MPV17L2, JTB, PHF5A, RPS10, STIP1, CHCHD6, CCDC137, MCRIP1, MRPS24, GTF3C5, ZNF581, KPTN, EIF3I, RAE1, DDX28,
RPL24, TIMM29, FEN1, CMC4, ANP32B, CD320, ALYREF, FBXW9, NME4, RANBP1, MRPL38, ERH, TSR3, BEX2, LAS1L, H2AZ1, GARIN5A, SNRPA1, COX5A, OXLD1, TUFM, WDR54, VPS25, MRPL51, SAAL1,
SCO2, THAP7, MRPL13, HIGD2A, RPS3AP5, NFKBIL1, MRPL37, TARBP2, SNRPA, COA4, PGP, PTPMT1, TIMM23, FMC1-LUC7L2, SSRP1, RPP25L, STX10, PA2G4, NDUFAF8, TSSC4, NPM3, MRPL22, KIF22, PSMD8, CCDC34,
FARSA, CIAO2B, TMEM121, LCMT1, ADISSP, MRPL4, SDHAF1, XRCC6, MRPL58, TBCA, UBE2J2, SF3B6, NUDT1, APEX1, MEA1, RPUSD1, ERAL1, DTYMK, SNU13, EXOSC5, RPA2, PSMC3, NDUFC2, LYAR, SF3A3,
DAXX, MCAT, ZNF830, ALKBH4, CENPU, KATNA1, RUVBL2, RPL36A, ALKBH1, CUEDC2, B9D1, CDPF1, MCRS1, PRMT1, FTSJ3, HNRNPM, RPS16, OAZ1, DGCR6L, SNRPE, POLR2G, SUMO2, CCDC124, ART5, TUBG1
